Organism: Homo sapiens
Source: Human Protein Atlas (part 2 of 3)

Genes, continued:
- GABRA1: (cell type enhanced, 6249677.5 Intensity)
- GABRA2 (gamma-aminobutyric acid type A receptor subunit alpha2): (group enriched, 284319.1 Intensity)
- GABRA3: (group enriched, 5572828.7 Intensity)
- GABRA4: (group enriched, 115469.6 Intensity)
- GABRB2: (group enriched, 9351604.3 Intensity)
- GABRB3: (cell type enhanced, 3748521.3 Intensity)
- GABRG1: (cell type enhanced, 1213818.1 Intensity)
- GABRG2: (group enriched, 3455278.5 Intensity)
- GAD1: (group enriched, 3201273.3 Intensity)
- GAD2: (cell type enhanced, 9050859.0 Intensity)
- GALNT11: (cell type enhanced, 24746971.2 Intensity)
- GAP43: (group enriched, 109640120.0 Intensity)
- GAREM1: (group enriched, 298296.2 Intensity)
- GARNL3: (group enriched, 511185.2 Intensity)
- GAS7: (group enriched, 12766154.8 Intensity)
- GCC1: (cell type enhanced, 9429552.3 Intensity)
- GDA: (cell type enhanced, 182570604.2 Intensity)
- GDAP1: (group enriched, 54759827.3 Intensity)
- GDAP1L1: (group enriched, 8622508.9 Intensity)
- GDI1 (GDP dissociation inhibitor 1): (group enriched, 473662465.0 Intensity)
- GDPD5: (group enriched, 689386.1 Intensity)
- GFAP (glial fibrillary acidic protein): (cell type enriched, 6234283865.4 Intensity)
- GFOD1: (group enriched, 21062904.8 Intensity)
- GFRA2: (group enriched, 1247921.2 Intensity)
- GH1: (group enriched, 824923.0 Intensity)
- GIT1: (cell type enhanced, 23218512.6 Intensity)
- GJA1: (cell type enhanced, 11222263.7 Intensity)
- GJB6: (group enriched, 356139.5 Intensity)
- GLDN: (cell type enriched, 1898532.2 Intensity)
- GLUL: (group enriched, 52849758.6 Intensity)
- GMFB: (cell type enhanced, 31363422.8 Intensity)
- GNAI1: (cell type enhanced, 49222235.8 Intensity)
- GNAO1: (group enriched, 1061662381.8 Intensity)
- GNAQ: (cell type enhanced, 72645571.3 Intensity)
- GNAZ: (group enriched, 49673337.6 Intensity)
- GNB1 (G protein subunit beta 1): (group enriched, 466020423.9 Intensity)
- GNB4: (group enriched, 80089.7 Intensity)
- GNB5: (group enriched, 14607349.1 Intensity)
- GNG13: (group enriched, 2774701.7 Intensity)
- GNG2: (cell type enhanced, 12172827.4 Intensity)
- GNG3: (group enriched, 2909280.2 Intensity)
- GNG7: (group enriched, 1284162.1 Intensity)
- GOLGA7B: (group enriched, 1999258.9 Intensity)
- GPC5: (group enriched, 279890.3 Intensity)
- GPKOW: (cell type enhanced, 6166678.3 Intensity)
- GPM6A: (group enriched, 393238554.8 Intensity)
- GPM6B (glycoprotein M6B): (group enriched, 21184154.9 Intensity)
- GPR143: (group enriched, 15229.5 Intensity)
- GPR158: (cell type enhanced, 5517484.6 Intensity)
- GPR37: (group enriched, 1467401.7 Intensity)
- GPR37L1: (cell type enhanced, 5497170.6 Intensity)
- GPRC5B: (group enriched, 686399.2 Intensity)
- GPRIN1: (group enriched, 15989695.5 Intensity)
- GPSM1: (cell type enhanced, 6390315.2 Intensity)
- GPSM2: (cell type enriched, 716448.6 Intensity)
- GRIA1: (group enriched, 3982687.8 Intensity)
- GRIA2: (group enriched, 55659836.3 Intensity)
- GRIA3 (glutamate ionotropic receptor AMPA type subunit 3): (group enriched, 12587724.6 Intensity)
- GRID1: (group enriched, 2142855.7 Intensity)
- GRID2: (group enriched, 297503.0 Intensity)
- GRIK2: (cell type enhanced, 9353450.3 Intensity)
- GRIK3: (group enriched, 4742739.6 Intensity)
- GRIN1: (group enriched, 214540763.1 Intensity)
- GRIN2A: (group enriched, 1815032.9 Intensity)
- GRIN2B: (group enriched, 4245949.7 Intensity)
- GRIN2C (glutamate ionotropic receptor NMDA type subunit 2C): (cell type enriched, 68599.9 Intensity)
- GRM1: (cell type enhanced, 525680.2 Intensity)
- GRM2: (group enriched, 17600222.5 Intensity)
- GRM3: (group enriched, 10442126.6 Intensity)
- GRM4 (glutamate metabotropic receptor 4): (group enriched, 122159.6 Intensity)
- GRM5: (group enriched, 6930337.2 Intensity)
- GRM6: (group enriched, 3431804.6 Intensity)
- GRM7: (group enriched, 1003415.9 Intensity)
- GSG1L: (group enriched, 64327.1 Intensity)
- GSK3A: (group enriched, 9882899.8 Intensity)
- GSTM5: (cell type enhanced, 13508387.9 Intensity)
- GUCY1A1: (cell type enhanced, 3246006.6 Intensity)
- GUCY1B1: (group enriched, 14281107.7 Intensity)
- GUCY2C: (group enriched, 158146.4 Intensity)
- GYG2: (group enriched, 914720.1 Intensity)
- H2AP: (cell type enriched, 201447.1 Intensity)
- HAPLN2: (group enriched, 116556641.8 Intensity)
- HAPLN4: (group enriched, 6593375.7 Intensity)
- HCN2: (cell type enhanced, 981762.5 Intensity)
- HCN4: (group enriched, 5612.2 Intensity)
- HDAC11: (group enriched, 20664147.8 Intensity)
- HECW1: (group enriched, 1982342.3 Intensity)
- HECW2: (cell type enhanced, 15895589.4 Intensity)
- HEPACAM: (group enriched, 21087559.0 Intensity)
- HOMER1: (group enriched, 18144402.6 Intensity)
- HPCA: (group enriched, 8792961.1 Intensity)
- HPCAL1: (cell type enhanced, 54513925.6 Intensity)
- HPCAL4: (group enriched, 22244269.4 Intensity)
- HPRT1: (cell type enhanced, 64682991.8 Intensity)
- HRAS: (cell type enhanced, 7092369.4 Intensity)
- HSPA12A: (cell type enhanced, 440879770.4 Intensity)
- HSPA2: (cell type enhanced, 150973718.4 Intensity)
- HSPH1: (cell type enhanced, 112409302.9 Intensity)
- HYCC2: (group enriched, 5052050.9 Intensity)
- ICAM5: (group enriched, 86779116.4 Intensity)
- ICOSLG: (group enriched, 1988778.7 Intensity)
- IDO1 (indoleamine 2,3-dioxygenase 1): (cell type enhanced, 11286419.2 Intensity)
- IER5: (group enriched, 5912599.1 Intensity)
- IFITM3: (cell type enhanced, 43374339.1 Intensity)
- IFT70A: (group enriched, 10604957.1 Intensity)
- IGLON5: (group enriched, 3939521.1 Intensity)
- IGSF1: (group enriched, 2178507.2 Intensity)
- IGSF21: (cell type enhanced, 27876944.0 Intensity)
- IGSF8: (group enriched, 271563679.9 Intensity)
- IL1RAPL1: (group enriched, 363974.6 Intensity)
- INA: (group enriched, 844569005.5 Intensity)
- INPP1: (cell type enhanced, 15761843.1 Intensity)
- INPP5E: (cell type enhanced, 908608.7 Intensity)
- IQSEC1: (group enriched, 26522795.3 Intensity)
- IQSEC2: (group enriched, 20949550.1 Intensity)
- IQSEC3: (group enriched, 2840865.4 Intensity)
- ISLR2: (group enriched, 1201204.4 Intensity)
- ITM2C: (cell type enhanced, 4667748.0 Intensity)
- ITPK1: (group enriched, 2855091.9 Intensity)
- ITPKA: (group enriched, 7977079.4 Intensity)
- JAKMIP2: (group enriched, 613579.7 Intensity)
- JAKMIP3: (group enriched, 1905100.2 Intensity)
- JAM2: (cell type enhanced, 2712476.7 Intensity)
- JAM3: (cell type enhanced, 11607462.0 Intensity)
- JOSD2: (group enriched, 379258.9 Intensity)
- JPH4: (group enriched, 552580.9 Intensity)
- JPT1: (cell type enhanced, 2209597.3 Intensity)
- KATNAL1: (group enriched, 2004383.1 Intensity)
- KATNB1: (cell type enhanced, 2233955.4 Intensity)
- KAZN: (cell type enhanced, 1939779.3 Intensity)
- KBTBD11: (cell type enhanced, 78471713.7 Intensity)
- KBTBD3: (group enriched, 1071573.3 Intensity)
- KCNA1: (group enriched, 3738439.7 Intensity)
- KCNA2: (group enriched, 49952.6 Intensity)
- KCNA3: (group enriched, 217025.8 Intensity)
- KCNA6: (group enriched, 5302926.6 Intensity)
- KCNC1: (group enriched, 6296209.6 Intensity)
- KCNC3: (group enriched, 333903.9 Intensity)
- KCND3 (potassium voltage-gated channel subfamily D member 3): (group enriched, 396363.5 Intensity)
- KCNH1: (group enriched, 211330.9 Intensity)
- KCNIP4: (cell type enriched, 825560.0 Intensity)
- KCNJ3: (group enriched, 299238.0 Intensity)
- KCNJ4: (group enriched, 318659.0 Intensity)
- KCNK1: (group enriched, 150060.3 Intensity)
- KCNMA1: (group enriched, 19579122.4 Intensity)
- KCNMB4: (group enriched, 12083.2 Intensity)
- KCNN3: (group enriched, 294314.6 Intensity)
- KCNQ2: (group enriched, 437082.3 Intensity)
- KCNQ3: (group enriched, 69592.7 Intensity)
- KCNQ5: (group enriched, 181003.3 Intensity)
- KCNT1 (potassium sodium-activated channel subfamily T member 1): (group enriched, 462686.1 Intensity)
- KCTD16: (group enriched, 34293892.2 Intensity)
- KCTD17: (group enriched, 105000.4 Intensity)
- KCTD2: (group enriched, 2469981.1 Intensity)
- KCTD8: (group enriched, 5414914.1 Intensity)
- KIAA0513: (group enriched, 40008786.0 Intensity)
- KIAA1549L: (group enriched, 1177272.4 Intensity)
- KIAA1755: (cell type enriched, 197085.1 Intensity)
- KIF1A: (group enriched, 29516692.8 Intensity)
- KIF21A: (cell type enhanced, 28182131.8 Intensity)
- KIF21B (kinesin family member 21B): (group enriched, 4186270.0 Intensity)
- KIF2A: (cell type enhanced, 43041003.2 Intensity)
- KIF3A: (cell type enhanced, 14030584.4 Intensity)
- KIF3C: (cell type enhanced, 360894.2 Intensity)
- KIF5A: (group enriched, 9737476.0 Intensity)
- KIF5C: (group enriched, 70419475.1 Intensity)
- KLC1: (cell type enhanced, 31677784.3 Intensity)
- KLHL13: (cell type enhanced, 148683.5 Intensity)
- KLK6: (group enriched, 737620.9 Intensity)
- KRABD1: (group enriched, 40690.8 Intensity)
- KRT222: (cell type enriched, 1038712.8 Intensity)
- KSR2: (cell type enhanced, 2414323.8 Intensity)
- L1CAM: (group enriched, 93422377.0 Intensity)
- LAMP5 (lysosome associated membrane protein 5): (group enriched, 953600.1 Intensity)
- LANCL2: (cell type enhanced, 21216859.8 Intensity)
- LARP6: (cell type enhanced, 6678124.3 Intensity)
- LGI1: (group enriched, 33424269.1 Intensity)
- LGI3: (cell type enhanced, 22001442.4 Intensity)
- LGI4: (cell type enhanced, 3385167.3 Intensity)
- LINGO1: (group enriched, 17181801.0 Intensity)
- LINGO2: (group enriched, 6328191.6 Intensity)
- LIPE: (cell type enhanced, 11548495.6 Intensity)
- LLGL1: (cell type enriched, 61196297.7 Intensity)
- LPIN2: (group enriched, 3185891.5 Intensity)
- LRFN1 (leucine rich repeat and fibronectin type III domain containing 1): (group enriched, 537392.1 Intensity)
- LRFN2: (group enriched, 717361.3 Intensity)
- LRFN3: (group enriched, 534717.7 Intensity)
- LRFN4: (group enriched, 625971.7 Intensity)
- LRP1B: (cell type enhanced, 3044397.4 Intensity)
- LRP4: (cell type enhanced, 602773.4 Intensity)
- LRRC24: (group enriched, 9548.8 Intensity)
- LRRC4B: (group enriched, 3231022.7 Intensity)
- LRRC75A: (group enriched, 492700.2 Intensity)
- LRRC8A: (group enriched, 18384004.6 Intensity)
- LRRC8B: (group enriched, 107032.0 Intensity)
- LRRTM1: (group enriched, 998609.7 Intensity)
- LRRTM2: (group enriched, 951385.0 Intensity)
- LRRTM3: (cell type enhanced, 2561896.9 Intensity)
- LRRTM4 (leucine rich repeat transmembrane neuronal 4): (group enriched, 688595.1 Intensity)
- LRTM2: (group enriched, 1015542.2 Intensity)
- LSAMP: (group enriched, 113541209.6 Intensity)
- LY6H: (group enriched, 7096892.5 Intensity)
- LYSMD1: (group enriched, 2289641.9 Intensity)
- LZTS3: (cell type enhanced, 1176352.4 Intensity)
- MACROD2: (cell type enhanced, 6649743.9 Intensity)
- MADD (MAP kinase activating death domain): (group enriched, 29405787.8 Intensity)
- MAG: (cell type enriched, 311204892.5 Intensity)
- MAN2B1: (group enriched, 36927654.8 Intensity)
- MAP1A: (group enriched, 361261820.2 Intensity)
- MAP1B: (group enriched, 640294198.7 Intensity)
- MAP1LC3A: (group enriched, 7848325.5 Intensity)
- MAP2: (group enriched, 516846207.0 Intensity)
- MAP2K1: (group enriched, 27141735.6 Intensity)
- MAP3K10 (mitogen-activated protein kinase kinase kinase 10): (group enriched, 3244537.0 Intensity)
- MAP3K9: (group enriched, 145563.8 Intensity)
- MAP4K3: (group enriched, 1911601.1 Intensity)
- MAP4K4: (cell type enhanced, 12139491.1 Intensity)
- MAP6: (group enriched, 295941531.7 Intensity)
- MAP6D1: (group enriched, 6494771.2 Intensity)
- MAP7D1: (cell type enhanced, 5219498.6 Intensity)
- MAPK1: (cell type enhanced, 243012851.9 Intensity)
- MAPK10: (group enriched, 3178328.7 Intensity)
- MAPK11: (group enriched, 2310872.9 Intensity)
- MAPK8IP1: (group enriched, 572276.0 Intensity)
- MAPK8IP2: (group enriched, 305019.2 Intensity)
- MAPK8IP3: (cell type enhanced, 8410956.8 Intensity)
- MAPKAP1: (cell type enhanced, 5357777.4 Intensity)
- MAPRE2: (group enriched, 79117045.2 Intensity)
- MAPRE3: (cell type enhanced, 36553230.6 Intensity)
- MAPT (microtubule associated protein tau): (group enriched, 304074051.0 Intensity)
- MARCKS: (cell type enhanced, 158601611.4 Intensity)
- MARCKSL1: (cell type enhanced, 19238583.3 Intensity)
- MARK1: (group enriched, 2920206.6 Intensity)
- MARK4: (group enriched, 1503859.9 Intensity)
- MAST1: (group enriched, 3817399.3 Intensity)
- MB21D2: (cell type enhanced, 1569285.3 Intensity)
- MBLAC1: (cell type enhanced, 122845.8 Intensity)
- MBLAC2: (cell type enhanced, 12608173.7 Intensity)
- MBP: (cell type enriched, 4997293684.7 Intensity)
- MC5R: (cell type enriched, 45840.6 Intensity)
- MCF2L2: (group enriched, 465580.2 Intensity)
- MCTP1: (group enriched, 5698044.2 Intensity)
- ME1: (cell type enhanced, 78207080.0 Intensity)
- MEGF8: (group enriched, 1166813.2 Intensity)
- MEGF9: (group enriched, 473660.9 Intensity)
- MELTF: (cell type enriched, 624961.6 Intensity)
- MERTK: (cell type enhanced, 580163.5 Intensity)
- MFSD6: (group enriched, 2474855.1 Intensity)
- MGRN1: (group enriched, 814883.5 Intensity)
- MLC1: (cell type enriched, 3476364.0 Intensity)
- MOB3B: (cell type enhanced, 275375.5 Intensity)
- MOBP: (cell type enriched, 1976127.4 Intensity)
- MOG: (cell type enriched, 669152125.1 Intensity)
- MOXD1: (group enriched, 2812987.5 Intensity)
- MPP2: (group enriched, 13912114.5 Intensity)
- MPZ: (group enriched, 10352641.4 Intensity)
- MRAS (muscle RAS oncogene homolog): (group enriched, 10768790.1 Intensity)
- MRS2: (group enriched, 401999.9 Intensity)
- MT3: (group enriched, 8299719.4 Intensity)
- MTCL3: (group enriched, 52808722.5 Intensity)
- MTMR2 (myotubularin related protein 2): (cell type enhanced, 6796992.1 Intensity)
- MTMR7: (group enriched, 2295548.3 Intensity)
- MTSS2: (group enriched, 2819181.0 Intensity)
- MYADM: (cell type enhanced, 62844675.7 Intensity)
- MYO5A: (group enriched, 209374391.3 Intensity)
- MYRF (myelin regulatory factor): (group enriched, 36527.3 Intensity)
- N4BP2L1: (group enriched, 4766225.6 Intensity)
- NAA80: (group enriched, 118370.1 Intensity)
- NAP1L5: (cell type enhanced, 847606.2 Intensity)
- NAPB: (group enriched, 162126413.1 Intensity)
- NAPG: (cell type enhanced, 57188173.5 Intensity)
- NAT9: (cell type enriched, 1032918.6 Intensity)
- NAV3: (cell type enhanced, 510624.8 Intensity)
- NCALD: (group enriched, 30186345.6 Intensity)
- NCAM1: (group enriched, 637215614.7 Intensity)
- NCAM2: (group enriched, 129398139.6 Intensity)
- NCAN: (group enriched, 195348542.5 Intensity)
- NCBP2AS2: (cell type enhanced, 247697.3 Intensity)
- NCDN: (group enriched, 186739723.2 Intensity)
- NCKIPSD: (cell type enhanced, 16109623.9 Intensity)
- NCOA7: (group enriched, 7860422.2 Intensity)
- NCS1: (group enriched, 20340280.9 Intensity)
- NDE1: (cell type enhanced, 725326.6 Intensity)
- NDEL1: (cell type enhanced, 4354437.8 Intensity)
- NDP: (cell type enhanced, 99691.5 Intensity)
- NDRG3: (cell type enhanced, 8649248.9 Intensity)
- NDRG4: (group enriched, 30644226.6 Intensity)
- NECAB1: (group enriched, 4905693.2 Intensity)
- NECAB2 (N-terminal EF-hand calcium binding protein 2): (group enriched, 45097901.8 Intensity)
- NECAP1: (group enriched, 15307637.1 Intensity)
- NECTIN1: (group enriched, 6620715.7 Intensity)
- NEFH: (group enriched, 220197617.5 Intensity)
- NEFL: (group enriched, 2080384483.8 Intensity)
- NEFM: (group enriched, 967531721.1 Intensity)
- NEGR1: (cell type enhanced, 46779256.6 Intensity)
- NELL2: (group enriched, 20913925.6 Intensity)
- NEO1: (group enriched, 17576262.9 Intensity)
- NETO1 (neuropilin and tolloid like 1): (group enriched, 313795.8 Intensity)
- NETO2: (group enriched, 20309.2 Intensity)
- NEU3: (cell type enhanced, 655464.4 Intensity)
- NEURL1: (cell type enhanced, 284619.2 Intensity)
- NF1: (group enriched, 21058725.2 Intensity)
- NFASC: (group enriched, 347422298.1 Intensity)
- NGB: (group enriched, 10017.6 Intensity)
- NGEF: (group enriched, 19559869.9 Intensity)
- NINJ2 (ninjurin 2): (cell type enriched, 3512240.0 Intensity)
- NIPA1: (group enriched, 412665.5 Intensity)
- NIPAL3: (cell type enhanced, 15389.8 Intensity)
- NKD2: (group enriched, 133359.7 Intensity)
- NKIRAS1: (group enriched, 6996857.0 Intensity)
- NLGN1: (group enriched, 236350.8 Intensity)
- NLGN2: (group enriched, 3517595.7 Intensity)
- NLGN3: (group enriched, 7653288.5 Intensity)
- NLGN4X: (group enriched, 956794.1 Intensity)
- NPR2: (group enriched, 133308.0 Intensity)
- NPTN: (group enriched, 35301883.1 Intensity)
- NPTX1: (group enriched, 36397921.9 Intensity)
- NPTXR: (group enriched, 8009197.5 Intensity)
- NRBP2: (cell type enhanced, 6348134.4 Intensity)
- NRCAM: (group enriched, 150746978.8 Intensity)
- NRGN: (group enriched, 111188973.7 Intensity)
- NRIP3: (group enriched, 221620.3 Intensity)
- NRSN1: (cell type enhanced, 75731.7 Intensity)
- NRXN1: (group enriched, 22210413.2 Intensity)
- NRXN2: (group enriched, 4528032.7 Intensity)
- NRXN3: (group enriched, 28438097.5 Intensity)
- NSF: (cell type enhanced, 883777952.2 Intensity)
- NSMF: (group enriched, 789471.7 Intensity)
- NTM: (group enriched, 29551447.3 Intensity)
- NTNG2: (group enriched, 527677.0 Intensity)
- NTRK2: (group enriched, 7353583.6 Intensity)
- NTRK3: (cell type enhanced, 788055.2 Intensity)
- NUAK1: (group enriched, 1243460.7 Intensity)
- NUDT10: (group enriched, 864362.2 Intensity)
- NUDT22: (group enriched, 87584.4 Intensity)
- NUMBL: (cell type enhanced, 12672037.8 Intensity)
- NXPH2 (neurexophilin 2): (cell type enriched, 84487.5 Intensity)
- NXPH3 (neurexophilin 3): (group enriched, 11616.2 Intensity)
- NYAP1: (group enriched, 148554.6 Intensity)
- OGFRL1: (cell type enhanced, 3644705.2 Intensity)
- OLFM1: (group enriched, 6184063.1 Intensity)
- OLFM3: (group enriched, 1327718.4 Intensity)
- OMG: (group enriched, 90631160.5 Intensity)
- OPALIN (oligodendrocytic myelin paranodal and inner loop protein): (cell type enriched, 39579755.0 Intensity)
- OPCML: (group enriched, 107146690.1 Intensity)
- OPHN1: (cell type enhanced, 3146094.2 Intensity)
- OSBP2: (group enriched, 475241.5 Intensity)
- OSBPL1A: (cell type enhanced, 8318930.8 Intensity)
- OSBPL6: (cell type enhanced, 4900912.2 Intensity)
- OXR1: (group enriched, 89855292.3 Intensity)
- P2RX7: (cell type enhanced, 807952.0 Intensity)
- P2RY1: (group enriched, 308887.9 Intensity)
- P2RY12: (cell type enhanced, 2640493.0 Intensity)
- PABPC1L2A: (group enriched, 945723.2 Intensity)
- PABPC1L2B: (group enriched, 945723.2 Intensity)
- PACC1: (cell type enhanced, 389156.0 Intensity)
- PACSIN1 (protein kinase C and casein kinase substrate in neurons 1): (group enriched, 322220871.0 Intensity)
- PAK1 (p21 (RAC1) activated kinase 1): (group enriched, 57251523.7 Intensity)
- PAK3: (group enriched, 8396169.7 Intensity)
- PAK5: (group enriched, 1579240.8 Intensity)
- PALM: (cell type enhanced, 57101721.4 Intensity)
- PANX1: (group enriched, 442309.9 Intensity)
- PAPSS2: (group enriched, 130546028.2 Intensity)
- PAQR8: (group enriched, 645937.7 Intensity)
- PARD6A: (group enriched, 89140.9 Intensity)
- PCDH1: (cell type enhanced, 10714415.8 Intensity)
- PCDH10: (group enriched, 3327713.6 Intensity)
- PCDH17: (group enriched, 2229544.0 Intensity)
- PCDH7: (group enriched, 2168008.4 Intensity)
- PCDH9: (group enriched, 11093984.6 Intensity)
- PCDHAC2: (group enriched, 2087456.1 Intensity)
- PCDHB15: (cell type enriched, 318509.8 Intensity)
- PCDHGA3: (group enriched, 922584.8 Intensity)
- PCDHGC3 (protocadherin gamma subfamily C, 3): (group enriched, 70575107.6 Intensity)
- PCDHGC5: (group enriched, 1215263.6 Intensity)
- PCLO: (group enriched, 44106972.0 Intensity)
- PCNX2: (cell type enriched, 2773328.2 Intensity)
- PCP4: (group enriched, 7176769.6 Intensity)
- PCP4L1: (group enriched, 1396272.6 Intensity)
- PCSK1N: (cell type enhanced, 29363033.5 Intensity)
- PDE1A: (group enriched, 26874474.4 Intensity)
- PDE1B: (group enriched, 16597866.4 Intensity)
- PDE2A (phosphodiesterase 2A): (group enriched, 48948125.5 Intensity)
- PDE4A: (group enriched, 128515.8 Intensity)
- PDE4B: (group enriched, 1493645.1 Intensity)
- PDE4D: (cell type enhanced, 1351971.6 Intensity)
- PDE8A: (cell type enhanced, 527238.3 Intensity)
- PDE8B: (cell type enhanced, 1803212.5 Intensity)
- PDXP: (group enriched, 92214358.5 Intensity)
- PDZD4: (group enriched, 173625.2 Intensity)
- PEA15: (cell type enhanced, 117859862.3 Intensity)
- PEX5L: (group enriched, 17959957.9 Intensity)
- PGBD5: (group enriched, 5685207.1 Intensity)
- PGM2L1: (group enriched, 91337588.9 Intensity)
- PHACTR1: (group enriched, 19136303.4 Intensity)
- PHACTR2: (group enriched, 507701.0 Intensity)
- PHF24: (group enriched, 98267591.2 Intensity)
- PHLDA3: (cell type enhanced, 1149347.4 Intensity)
- PHLPP1: (cell type enhanced, 291837.5 Intensity)
- PHLPP2: (group enriched, 166151.4 Intensity)
- PHYHIP: (group enriched, 42314958.5 Intensity)
- PHYHIPL: (group enriched, 48435383.2 Intensity)
- PIP4K2A: (cell type enhanced, 45852129.5 Intensity)
- PIP4K2B: (group enriched, 26927188.9 Intensity)
- PIP5K1A: (cell type enhanced, 1277672.5 Intensity)
- PIP5K1C: (group enriched, 23371522.6 Intensity)
- PIP5KL1 (phosphatidylinositol-4-phosphate 5-kinase like 1): (group enriched, 310782.7 Intensity)
- PITPNM2: (cell type enhanced, 5019752.7 Intensity)

Gene class: Elevated expression in Astrocytes and Neuropil (cell type (protein))
